Organism: Xenopus tropicalis
Source: Gene Ontology annotations
Aspect: biological process
Evidence codes: IBA biological aspect of ancestor; IEA electronic annotation

Genes annotated directly (2):
- tram2 (translocation associated membrane protein 2): acts upstream of or within, IEA
- tram1 (translocation associated membrane protein 1): acts upstream of or within, IEA

Genes annotated directly: involved in, IBA (4):
srp14, sec61a1, sec61b, srp54

GO term: SRP-dependent cotranslational protein targeting to membrane, translocation
The process during cotranslational membrane targeting wherein proteins move across a membrane. SRP and its receptor initiate the transfer of the nascent chain across the endoplasmic reticulum (ER) membrane; they then dissociate from the chain, which is transferred to a set of transmembrane proteins, collectively called the translocon. Once the nascent chain translocon complex is assembled, the elongating chain passes directly from the large ribosomal subunit into the centers of the translocon, a protein-lined channel within the membrane. The growing chain is never exposed to the cytosol and does not fold until it reaches the ER lumen.
Identifier: GO:0006616
Synonyms: SRP-dependent cotranslational membrane targeting, translocation; SRP-dependent cotranslational protein-membrane targeting, translocation; translocation during SRP-dependent cotranslational protein targeting to membrane
Parent terms: is a intracellular protein transmembrane transport; part of SRP-dependent cotranslational protein targeting to membrane
